Pathway: Ketorolac Action Pathway
Species: Homo sapiens
Database: SMPDB, Enrichment Map gene sets
Identifier: SMP0000098

Genes (29):
AKR1C3, ALOX12, ALOX12B, ALOX15, ALOX15B, ALOX5, CBR1, CYP2B6, CYP2C8, CYP2E1, CYP2J2, CYP2U1, CYP4A11, CYP4F2, CYP4F3, CYP4F8, EPHX2, GGT1, GPX1, LTA4H, LTC4S, PLA2G4B, PRXL2B, PTGDS, PTGES,
PTGIS, PTGS1, PTGS2, TBXAS1
